macular degeneration
Homo sapiens, Enrichr library OMIM Disease

Set type: genes associated with a disease
Resource: http://www.omim.org/downloads

Genes (18):
- C2 (complement C2)
- HTRA1 (HtrA serine peptidase 1)
- ERCC6 (ERCC excision repair 6, chromatin remodeling factor)
- APOE (apolipoprotein E)
- C3 (complement C3)
- ARMS2 (age-related maculopathy susceptibility 2)
- TLR3 (toll like receptor 3)
- FBLN5 (fibulin 5)
- ABCA4 (ATP binding cassette subfamily A member 4)
- TLR4 (toll like receptor 4)
- RPGR (retinitis pigmentosa GTPase regulator)
- CNGB3 (cyclic nucleotide gated channel subunit beta 3)
- RAX2 (retina and anterior neural fold homeobox 2)
- CFH (complement factor H)
- CST3 (cystatin C)
- HMCN1 (hemicentin 1)
- CX3CR1 (C-X3-C motif chemokine receptor 1)
- CFB (complement factor B)
